# Hyperacusis

Organism: Homo sapiens
Source: Enrichr library Rare Diseases AutoRIF Gene Lists
Set type: genes associated with a disease
Resource: https://amp.pharm.mssm.edu/geneshot/

Genes (82):
NOS3, NES, CPO, TLR2, KCNQ3, GRIA2, ABR, POLE, SCN8A, GM2A, DBP, BID, PSD, SCN1A, APP, CNTN6, ERG, PRKN, PER2, LTA, GABRD, BDNF, GTF2I, NNT, RAN,
CHAT, GABRA1, SCD, F2, GTF2IRD1, PER1, TRPV1, NAV1, BMAL1, TRIO, FOS, HP, KIT, FAS, MARS1, UBC, NTRK1, ASL, CHRNA9, FES, OTC, CRY1, SRL, POLI, CA1,
TRPC3, MARCO, ARC, HAL, GABRG3, ELN, SLC17A6, PIP, DCD, OCRL, CNTN5, GABRA6, TF, SMS, CAPS, SCN9A, LIMK1, DST, NGF, HSCB, NR1D1, RHO, CALB1, GRIN2A, TTL,
UNG, ATM, DCN, COIL, BAD, OPRD1, EMB
